# Monocyte-derived dendritic cell, Bone marrow

Organism: Homo sapiens
Source: CellMarker 2.0
Tissue: Bone marrow
Condition: normal

Marker genes (7):
- FCGR1A (Fc gamma receptor Ia): reported as CD64; review (PMID 31402908)
- FcεRI: review (PMID 31402908)
- CD14 (CD14 molecule): review (PMID 31402908)
- MRC1 (mannose receptor C-type 1): reported as CD206; review (PMID 31402908)
- HLA-DR: review (PMID 31402908)
- CD1C (CD1c molecule): reported as BDCA1; review (PMID 31402908)
- CD1A (CD1a molecule): review (PMID 31402908)

Cell Ontology: CL:0011031
Papers: Tuning the Tumor Myeloid Microenvironment to Fight Cancer. Frontiers in immunology 2019 (PMID 31402908)
